Chassalia parviflora: curated Gene Ontology annotations
Source: UniProt-GOA
Evidence codes: IDA direct assay

defense response (biological process, GO:0006952)
- P84642 (Circulin-D): involved in, IDA PMID:10691702
- P84641 (Circulin-C): involved in, IDA PMID:10691702
- P84644 (Circulin-F): involved in, IDA PMID:10691702
- P84643 (Circulin-E): involved in, IDA PMID:10691702
